Organism: Homo sapiens
Source: miEAA, MNDR precursor

microRNAs (10):
hsa-mir-509-1 hsa-mir-509-2 hsa-mir-146b hsa-mir-34c hsa-mir-181a-2 hsa-mir-122 hsa-mir-513a-1 hsa-mir-513a-2 hsa-mir-509-3 hsa-mir-374b

microRNA set: Asthenozoospermia
